Organism: Bos taurus
Source: Gene Ontology annotations
Aspect: biological process
Evidence codes: IEA electronic annotation

Genes annotated directly (2):
- SIRT2 (sirtuin 2): involved in, IEA
- TWIST1 (twist family bHLH transcription factor 1): involved in, IEA

Further genes annotated to more specific terms (2):
- FGF3 (fibroblast growth factor 3)
- TGFB1 (transforming growth factor beta 1)

GO term: negative regulation of striated muscle tissue development
Any process that stops, prevents, or reduces the frequency, rate or extent of striated muscle development.
Identifier: GO:0045843
Synonyms: down regulation of striated muscle development; down-regulation of striated muscle development; downregulation of striated muscle development
Parent terms: is a regulation of striated muscle tissue development; is a negative regulation of muscle organ development; is a negative regulation of muscle tissue development
Regulates: negatively regulates striated muscle tissue development
Child terms with annotated genes: negative regulation of skeletal muscle tissue development (1); negative regulation of cardiac muscle tissue development (1)
